Organism: Homo sapiens
Source: miEAA, KEGG mature

microRNAs (1229):
hsa-let-7a-5p, hsa-let-7b-5p, hsa-let-7c-5p, hsa-let-7d-5p, hsa-let-7e-5p, hsa-let-7f-2-3p, hsa-let-7f-5p, hsa-let-7g-5p, hsa-let-7i-5p, hsa-miR-1-3p, hsa-miR-100-3p, hsa-miR-100-5p, hsa-miR-101-3p, hsa-miR-103a-2-5p, hsa-miR-103a-3p, hsa-miR-106a-5p, hsa-miR-106b-5p, hsa-miR-107, hsa-miR-10a-5p, hsa-miR-10b-5p, hsa-miR-1178-3p, hsa-miR-1179, hsa-miR-1182, hsa-miR-1184, hsa-miR-1185-1-3p,
hsa-miR-1185-2-3p, hsa-miR-1185-5p, hsa-miR-1199-5p, hsa-miR-1200, hsa-miR-1202, hsa-miR-1206, hsa-miR-1207-5p, hsa-miR-122-5p, hsa-miR-1224-3p, hsa-miR-1225-3p, hsa-miR-1226-3p, hsa-miR-1227-3p, hsa-miR-1228-3p, hsa-miR-1231, hsa-miR-1233-3p, hsa-miR-1233-5p, hsa-miR-1234-3p, hsa-miR-1237-3p, hsa-miR-1237-5p, hsa-miR-1238-3p, hsa-miR-124-3p, hsa-miR-1244, hsa-miR-1245b-3p, hsa-miR-1245b-5p, hsa-miR-1246,
hsa-miR-1247-3p, hsa-miR-1248, hsa-miR-1249-5p, hsa-miR-1252-3p, hsa-miR-1252-5p, hsa-miR-1255a, hsa-miR-1255b-2-3p, hsa-miR-1255b-5p, hsa-miR-125a-3p, hsa-miR-125a-5p, hsa-miR-125b-2-3p, hsa-miR-125b-5p, hsa-miR-126-3p, hsa-miR-126-5p, hsa-miR-1260a, hsa-miR-1260b, hsa-miR-1261, hsa-miR-1265, hsa-miR-1268a, hsa-miR-1268b, hsa-miR-1269a, hsa-miR-1269b, hsa-miR-127-3p, hsa-miR-1270, hsa-miR-1273h-5p,
hsa-miR-1276, hsa-miR-1277-5p, hsa-miR-1278, hsa-miR-128-1-5p, hsa-miR-128-2-5p, hsa-miR-128-3p, hsa-miR-1281, hsa-miR-1285-3p, hsa-miR-1287-5p, hsa-miR-1288-3p, hsa-miR-1288-5p, hsa-miR-129-5p, hsa-miR-1292-3p, hsa-miR-1293, hsa-miR-1295b-5p, hsa-miR-1296-3p, hsa-miR-1296-5p, hsa-miR-1297, hsa-miR-1298-3p, hsa-miR-1299, hsa-miR-1301-3p, hsa-miR-1303, hsa-miR-1304-3p, hsa-miR-1305, hsa-miR-1306-5p,
hsa-miR-1307-3p, hsa-miR-130a-3p, hsa-miR-130a-5p, hsa-miR-130b-3p, hsa-miR-130b-5p, hsa-miR-132-3p, hsa-miR-1321, hsa-miR-1324, hsa-miR-133a-3p, hsa-miR-1343-5p, hsa-miR-136-5p, hsa-miR-138-5p, hsa-miR-140-3p, hsa-miR-141-5p, hsa-miR-142-3p, hsa-miR-142-5p, hsa-miR-143-3p, hsa-miR-143-5p, hsa-miR-144-3p, hsa-miR-145-5p, hsa-miR-1468-3p, hsa-miR-146a-3p, hsa-miR-146b-5p, hsa-miR-1470, hsa-miR-147a,
hsa-miR-148a-3p, hsa-miR-148a-5p, hsa-miR-148b-3p, hsa-miR-149-3p, hsa-miR-149-5p, hsa-miR-150-5p, hsa-miR-151a-3p, hsa-miR-152-3p, hsa-miR-153-5p, hsa-miR-1537-5p, hsa-miR-154-3p, hsa-miR-154-5p, hsa-miR-155-5p, hsa-miR-15a-3p, hsa-miR-15a-5p, hsa-miR-15b-5p, hsa-miR-16-1-3p, hsa-miR-16-5p, hsa-miR-17-3p, hsa-miR-17-5p, hsa-miR-181a-2-3p, hsa-miR-181a-5p, hsa-miR-181b-2-3p, hsa-miR-181b-3p, hsa-miR-181b-5p,
hsa-miR-181c-5p, hsa-miR-181d-5p, hsa-miR-182-5p, hsa-miR-1825, hsa-miR-1827, hsa-miR-183-5p, hsa-miR-184, hsa-miR-185-3p, hsa-miR-185-5p, hsa-miR-186-3p, hsa-miR-186-5p, hsa-miR-187-3p, hsa-miR-188-3p, hsa-miR-188-5p, hsa-miR-18a-3p, hsa-miR-18a-5p, hsa-miR-18b-3p, hsa-miR-18b-5p, hsa-miR-1908-5p, hsa-miR-1909-3p, hsa-miR-190a-3p, hsa-miR-1910-3p, hsa-miR-1910-5p, hsa-miR-1912-3p, hsa-miR-1913,
hsa-miR-1914-3p, hsa-miR-1915-3p, hsa-miR-192-3p, hsa-miR-192-5p, hsa-miR-193b-3p, hsa-miR-193b-5p, hsa-miR-194-3p, hsa-miR-195-5p, hsa-miR-196a-5p, hsa-miR-196b-5p, hsa-miR-197-3p, hsa-miR-1976, hsa-miR-199a-3p, hsa-miR-199a-5p, hsa-miR-199b-3p, hsa-miR-199b-5p, hsa-miR-19a-3p, hsa-miR-19a-5p, hsa-miR-19b-1-5p, hsa-miR-19b-2-5p, hsa-miR-19b-3p, hsa-miR-200c-3p, hsa-miR-203a-3p, hsa-miR-203a-5p, hsa-miR-204-3p,
hsa-miR-204-5p, hsa-miR-205-5p, hsa-miR-2052, hsa-miR-208a-3p, hsa-miR-208a-5p, hsa-miR-208b-3p, hsa-miR-208b-5p, hsa-miR-20a-5p, hsa-miR-20b-5p, hsa-miR-21-5p, hsa-miR-211-3p, hsa-miR-211-5p, hsa-miR-2110, hsa-miR-2113, hsa-miR-2114-5p, hsa-miR-2115-3p, hsa-miR-2116-3p, hsa-miR-212-3p, hsa-miR-212-5p, hsa-miR-214-3p, hsa-miR-214-5p, hsa-miR-215-3p, hsa-miR-215-5p, hsa-miR-216a-3p, hsa-miR-216a-5p,
hsa-miR-216b-5p, hsa-miR-218-2-3p, hsa-miR-218-5p, hsa-miR-219b-5p, hsa-miR-22-3p, hsa-miR-221-5p, hsa-miR-222-3p, hsa-miR-222-5p, hsa-miR-223-5p, hsa-miR-224-5p, hsa-miR-2276-3p, hsa-miR-2276-5p, hsa-miR-2277-3p, hsa-miR-2278, hsa-miR-2355-3p, hsa-miR-2355-5p, hsa-miR-2392, hsa-miR-23a-3p, hsa-miR-23b-3p, hsa-miR-23c, hsa-miR-24-3p, hsa-miR-2467-3p, hsa-miR-25-3p, hsa-miR-26a-5p, hsa-miR-26b-5p,
hsa-miR-27a-3p, hsa-miR-27b-3p, hsa-miR-28-5p, hsa-miR-296-3p, hsa-miR-296-5p, hsa-miR-297, hsa-miR-298, hsa-miR-299-3p, hsa-miR-29a-3p, hsa-miR-29a-5p, hsa-miR-29b-2-5p, hsa-miR-29c-3p, hsa-miR-300, hsa-miR-301a-3p, hsa-miR-301b-3p, hsa-miR-302a-3p, hsa-miR-302a-5p, hsa-miR-302b-3p, hsa-miR-302b-5p, hsa-miR-302c-3p, hsa-miR-302d-3p, hsa-miR-302d-5p, hsa-miR-302e, hsa-miR-302f, hsa-miR-3064-3p,
hsa-miR-3064-5p, hsa-miR-3065-3p, hsa-miR-3065-5p, hsa-miR-30a-3p, hsa-miR-30a-5p, hsa-miR-30b-3p, hsa-miR-30b-5p, hsa-miR-30c-1-3p, hsa-miR-30c-2-3p, hsa-miR-30c-5p, hsa-miR-30d-3p, hsa-miR-30d-5p, hsa-miR-30e-3p, hsa-miR-30e-5p, hsa-miR-31-3p, hsa-miR-31-5p, hsa-miR-3120-3p, hsa-miR-3122, hsa-miR-3123, hsa-miR-3126-5p, hsa-miR-3127-3p, hsa-miR-3129-5p, hsa-miR-3130-3p, hsa-miR-3130-5p, hsa-miR-3135b,
hsa-miR-3138, hsa-miR-3140-3p, hsa-miR-3142, hsa-miR-3145-3p, hsa-miR-3147, hsa-miR-3148, hsa-miR-3149, hsa-miR-3150a-3p, hsa-miR-3150b-3p, hsa-miR-3152-3p, hsa-miR-3153, hsa-miR-3154, hsa-miR-3157-3p, hsa-miR-3157-5p, hsa-miR-3160-5p, hsa-miR-3161, hsa-miR-3163, hsa-miR-3165, hsa-miR-3169, hsa-miR-3175, hsa-miR-3176, hsa-miR-3177-3p, hsa-miR-3177-5p, hsa-miR-3180, hsa-miR-3180-3p,
hsa-miR-3180-5p, hsa-miR-3183, hsa-miR-3184-3p, hsa-miR-3184-5p, hsa-miR-3185, hsa-miR-3187-5p, hsa-miR-3189-3p, hsa-miR-3189-5p, hsa-miR-3190-3p, hsa-miR-3190-5p, hsa-miR-3192-5p, hsa-miR-3194-3p, hsa-miR-3196, hsa-miR-3198, hsa-miR-32-5p, hsa-miR-3201, hsa-miR-320a-3p, hsa-miR-320b, hsa-miR-320c, hsa-miR-320d, hsa-miR-324-3p, hsa-miR-324-5p, hsa-miR-326, hsa-miR-329-3p, hsa-miR-329-5p,
hsa-miR-331-3p, hsa-miR-335-3p, hsa-miR-335-5p, hsa-miR-338-3p, hsa-miR-339-5p, hsa-miR-33a-3p, hsa-miR-33a-5p, hsa-miR-33b-5p, hsa-miR-340-5p, hsa-miR-342-3p, hsa-miR-345-5p, hsa-miR-346, hsa-miR-34a-5p, hsa-miR-34b-3p, hsa-miR-34c-5p, hsa-miR-3529-3p, hsa-miR-3605-5p, hsa-miR-3606-3p, hsa-miR-3609, hsa-miR-361-5p, hsa-miR-3612, hsa-miR-3613-3p, hsa-miR-3614-3p, hsa-miR-3614-5p, hsa-miR-3616-3p,
hsa-miR-3616-5p, hsa-miR-3619-5p, hsa-miR-362-3p, hsa-miR-3622a-3p, hsa-miR-3622b-3p, hsa-miR-3622b-5p, hsa-miR-363-3p, hsa-miR-363-5p, hsa-miR-3650, hsa-miR-3652, hsa-miR-3658, hsa-miR-3659, hsa-miR-365a-3p, hsa-miR-365a-5p, hsa-miR-365b-5p, hsa-miR-3660, hsa-miR-3664-3p, hsa-miR-3665, hsa-miR-3666, hsa-miR-3667-3p, hsa-miR-367-3p, hsa-miR-3671, hsa-miR-3675-5p, hsa-miR-3679-3p, hsa-miR-3679-5p,
hsa-miR-3681-3p, hsa-miR-3686, hsa-miR-3688-3p, hsa-miR-3688-5p, hsa-miR-3689a-3p, hsa-miR-3689b-3p, hsa-miR-3689c, hsa-miR-369-3p, hsa-miR-3691-3p, hsa-miR-3692-3p, hsa-miR-3692-5p, hsa-miR-370-3p, hsa-miR-371a-3p, hsa-miR-371b-3p, hsa-miR-371b-5p, hsa-miR-372-3p, hsa-miR-373-3p, hsa-miR-373-5p, hsa-miR-374a-3p, hsa-miR-374a-5p, hsa-miR-374b-5p, hsa-miR-375-3p, hsa-miR-376a-3p, hsa-miR-376b-3p, hsa-miR-377-5p,
hsa-miR-378a-3p, hsa-miR-381-3p, hsa-miR-383-3p, hsa-miR-383-5p, hsa-miR-3907, hsa-miR-3911, hsa-miR-3912-3p, hsa-miR-3912-5p, hsa-miR-3913-5p, hsa-miR-3914, hsa-miR-3915, hsa-miR-3919, hsa-miR-3920, hsa-miR-3922-3p, hsa-miR-3922-5p, hsa-miR-3924, hsa-miR-3925-5p, hsa-miR-3926, hsa-miR-3927-3p, hsa-miR-3927-5p, hsa-miR-3928-3p, hsa-miR-3929, hsa-miR-3936, hsa-miR-3937, hsa-miR-3938,
hsa-miR-3941, hsa-miR-3943, hsa-miR-3944-5p, hsa-miR-3945, hsa-miR-3960, hsa-miR-3973, hsa-miR-3978, hsa-miR-409-3p, hsa-miR-409-5p, hsa-miR-410-3p, hsa-miR-411-5p, hsa-miR-412-3p, hsa-miR-421, hsa-miR-423-3p, hsa-miR-423-5p, hsa-miR-424-5p, hsa-miR-425-3p, hsa-miR-425-5p, hsa-miR-4252, hsa-miR-4253, hsa-miR-4256, hsa-miR-4257, hsa-miR-4261, hsa-miR-4262, hsa-miR-4267,
hsa-miR-4269, hsa-miR-4270, hsa-miR-4271, hsa-miR-4272, hsa-miR-4274, hsa-miR-4279, hsa-miR-4280, hsa-miR-4282, hsa-miR-4283, hsa-miR-4284, hsa-miR-4286, hsa-miR-4287, hsa-miR-4288, hsa-miR-4291, hsa-miR-4295, hsa-miR-4297, hsa-miR-4300, hsa-miR-4301, hsa-miR-4303, hsa-miR-4306, hsa-miR-4307, hsa-miR-4309, hsa-miR-431-5p, hsa-miR-4310, hsa-miR-4311,
hsa-miR-4314, hsa-miR-4317, hsa-miR-4318, hsa-miR-432-3p, hsa-miR-432-5p, hsa-miR-4324, hsa-miR-4325, hsa-miR-4328, hsa-miR-4418, hsa-miR-4420, hsa-miR-4421, hsa-miR-4423-5p, hsa-miR-4425, hsa-miR-4426, hsa-miR-4429, hsa-miR-4430, hsa-miR-4433a-3p, hsa-miR-4433a-5p, hsa-miR-4433b-5p, hsa-miR-4436b-5p, hsa-miR-4438, hsa-miR-4441, hsa-miR-4443, hsa-miR-4446-5p, hsa-miR-4447,
hsa-miR-4448, hsa-miR-4450, hsa-miR-4455, hsa-miR-4457, hsa-miR-4458, hsa-miR-4463, hsa-miR-4465, hsa-miR-4469, hsa-miR-4472, hsa-miR-4474-3p, hsa-miR-4477b, hsa-miR-4478, hsa-miR-448, hsa-miR-4480, hsa-miR-4481, hsa-miR-4482-5p, hsa-miR-4483, hsa-miR-4485-5p, hsa-miR-4486, hsa-miR-4487, hsa-miR-4488, hsa-miR-4489, hsa-miR-4491, hsa-miR-4492, hsa-miR-4498,
hsa-miR-4499, hsa-miR-449a, hsa-miR-449b-3p, hsa-miR-449b-5p, hsa-miR-449c-5p, hsa-miR-4500, hsa-miR-4505, hsa-miR-4508, hsa-miR-450a-1-3p, hsa-miR-450a-2-3p, hsa-miR-450b-3p, hsa-miR-4511, hsa-miR-4513, hsa-miR-4514, hsa-miR-4515, hsa-miR-4517, hsa-miR-4519, hsa-miR-451a, hsa-miR-4520-3p, hsa-miR-4524a-3p, hsa-miR-4524b-3p, hsa-miR-4526, hsa-miR-4530, hsa-miR-4531, hsa-miR-4533,
hsa-miR-4534, hsa-miR-4539, hsa-miR-454-3p, hsa-miR-454-5p, hsa-miR-4540, hsa-miR-455-3p, hsa-miR-4635, hsa-miR-4638-5p, hsa-miR-4639-3p, hsa-miR-4639-5p, hsa-miR-4641, hsa-miR-4642, hsa-miR-4643, hsa-miR-4644, hsa-miR-4646-3p, hsa-miR-4646-5p, hsa-miR-4647, hsa-miR-4649-3p, hsa-miR-4652-3p, hsa-miR-4653-3p, hsa-miR-4654, hsa-miR-4656, hsa-miR-4657, hsa-miR-4658, hsa-miR-4659a-3p,
hsa-miR-4659a-5p, hsa-miR-4659b-3p, hsa-miR-4659b-5p, hsa-miR-466, hsa-miR-4660, hsa-miR-4662b, hsa-miR-4663, hsa-miR-4666a-5p, hsa-miR-4667-3p, hsa-miR-4668-3p, hsa-miR-4668-5p, hsa-miR-4670-5p, hsa-miR-4672, hsa-miR-4675, hsa-miR-4676-5p, hsa-miR-4680-5p, hsa-miR-4682, hsa-miR-4683, hsa-miR-4685-3p, hsa-miR-4686, hsa-miR-4687-3p, hsa-miR-4689, hsa-miR-4690-3p, hsa-miR-4691-3p, hsa-miR-4691-5p,
hsa-miR-4692, hsa-miR-4695-3p, hsa-miR-4695-5p, hsa-miR-4697-5p, hsa-miR-4699-3p, hsa-miR-4703-3p, hsa-miR-4704-5p, hsa-miR-4706, hsa-miR-4707-3p, hsa-miR-4707-5p, hsa-miR-4708-5p, hsa-miR-4709-3p, hsa-miR-4709-5p, hsa-miR-4710, hsa-miR-4711-5p, hsa-miR-4713-5p, hsa-miR-4714-3p, hsa-miR-4714-5p, hsa-miR-4716-3p, hsa-miR-4716-5p, hsa-miR-4717-5p, hsa-miR-4718, hsa-miR-4719, hsa-miR-4722-3p, hsa-miR-4722-5p,
hsa-miR-4723-3p, hsa-miR-4723-5p, hsa-miR-4724-5p, hsa-miR-4725-3p, hsa-miR-4726-3p, hsa-miR-4728-5p, hsa-miR-4729, hsa-miR-4731-3p, hsa-miR-4731-5p, hsa-miR-4734, hsa-miR-4735-3p, hsa-miR-4738-3p, hsa-miR-4738-5p, hsa-miR-4739, hsa-miR-4740-5p, hsa-miR-4741, hsa-miR-4742-3p, hsa-miR-4742-5p, hsa-miR-4743-3p, hsa-miR-4743-5p, hsa-miR-4745-5p, hsa-miR-4749-5p, hsa-miR-4753-3p, hsa-miR-4753-5p, hsa-miR-4755-3p,
hsa-miR-4755-5p, hsa-miR-4756-3p, hsa-miR-4756-5p, hsa-miR-4757-5p, hsa-miR-4758-3p, hsa-miR-4761-3p, hsa-miR-4762-3p, hsa-miR-4762-5p, hsa-miR-4763-3p, hsa-miR-4766-5p, hsa-miR-4768-3p, hsa-miR-4768-5p, hsa-miR-4769-3p, hsa-miR-4769-5p, hsa-miR-4770, hsa-miR-4772-3p, hsa-miR-4772-5p, hsa-miR-4775, hsa-miR-4776-3p, hsa-miR-4778-3p, hsa-miR-4779, hsa-miR-4780, hsa-miR-4782-5p, hsa-miR-4784, hsa-miR-4786-5p,
hsa-miR-4789-5p, hsa-miR-4791, hsa-miR-4793-5p, hsa-miR-4795-3p, hsa-miR-4795-5p, hsa-miR-4796-3p, hsa-miR-4801, hsa-miR-4803, hsa-miR-483-3p, hsa-miR-483-5p, hsa-miR-484, hsa-miR-485-3p, hsa-miR-485-5p, hsa-miR-487a-3p, hsa-miR-487b-3p, hsa-miR-488-5p, hsa-miR-490-3p, hsa-miR-491-3p, hsa-miR-491-5p, hsa-miR-493-3p, hsa-miR-493-5p, hsa-miR-494-3p, hsa-miR-495-5p, hsa-miR-497-3p, hsa-miR-497-5p,
hsa-miR-498-5p, hsa-miR-4999-5p, hsa-miR-499a-3p, hsa-miR-499b-3p, hsa-miR-5000-5p, hsa-miR-5001-3p, hsa-miR-5001-5p, hsa-miR-5002-5p, hsa-miR-5003-5p, hsa-miR-5004-5p, hsa-miR-5006-3p, hsa-miR-5007-5p, hsa-miR-500a-5p, hsa-miR-500b-3p, hsa-miR-501-3p, hsa-miR-501-5p, hsa-miR-5010-3p, hsa-miR-5011-5p, hsa-miR-502-3p, hsa-miR-504-3p, hsa-miR-5047, hsa-miR-505-3p, hsa-miR-506-5p, hsa-miR-5087, hsa-miR-5089-3p,
hsa-miR-5089-5p, hsa-miR-509-3-5p, hsa-miR-509-5p, hsa-miR-5093, hsa-miR-510-3p, hsa-miR-511-3p, hsa-miR-512-3p, hsa-miR-513a-3p, hsa-miR-513a-5p, hsa-miR-513b-5p, hsa-miR-513c-3p, hsa-miR-513c-5p, hsa-miR-514b-5p, hsa-miR-515-5p, hsa-miR-516b-5p, hsa-miR-5187-5p, hsa-miR-5189-3p, hsa-miR-5189-5p, hsa-miR-518a-5p, hsa-miR-5190, hsa-miR-5192, hsa-miR-5193, hsa-miR-5194, hsa-miR-5196-3p, hsa-miR-519a-3p,
hsa-miR-519b-3p, hsa-miR-519c-3p, hsa-miR-519d-3p, hsa-miR-519d-5p, hsa-miR-519e-5p, hsa-miR-520a-3p, hsa-miR-520a-5p, hsa-miR-520b-3p, hsa-miR-520c-3p, hsa-miR-520d-3p, hsa-miR-520e-3p, hsa-miR-520f-3p, hsa-miR-520g-3p, hsa-miR-520h, hsa-miR-525-5p, hsa-miR-526b-3p, hsa-miR-527, hsa-miR-532-3p, hsa-miR-539-3p, hsa-miR-542-5p, hsa-miR-544b, hsa-miR-548a-5p, hsa-miR-548ab, hsa-miR-548ac, hsa-miR-548ad-5p,
hsa-miR-548ae-3p, hsa-miR-548ae-5p, hsa-miR-548ag, hsa-miR-548ah-3p, hsa-miR-548ah-5p, hsa-miR-548ai, hsa-miR-548aj-3p, hsa-miR-548aj-5p, hsa-miR-548ak, hsa-miR-548am-3p, hsa-miR-548am-5p, hsa-miR-548ap-5p, hsa-miR-548aq-3p, hsa-miR-548aq-5p, hsa-miR-548ar-5p, hsa-miR-548as-3p, hsa-miR-548as-5p, hsa-miR-548at-5p, hsa-miR-548au-3p, hsa-miR-548au-5p, hsa-miR-548av-3p, hsa-miR-548aw, hsa-miR-548ay-5p, hsa-miR-548b-3p, hsa-miR-548b-5p,
hsa-miR-548ba, hsa-miR-548bb-3p, hsa-miR-548bb-5p, hsa-miR-548c-3p, hsa-miR-548c-5p, hsa-miR-548d-3p, hsa-miR-548d-5p, hsa-miR-548f-5p, hsa-miR-548g-5p, hsa-miR-548h-3p, hsa-miR-548h-5p, hsa-miR-548i, hsa-miR-548j-3p, hsa-miR-548j-5p, hsa-miR-548l, hsa-miR-548m, hsa-miR-548n, hsa-miR-548o-5p, hsa-miR-548s, hsa-miR-548v, hsa-miR-548w, hsa-miR-548x-3p, hsa-miR-548x-5p, hsa-miR-548y, hsa-miR-548z,
hsa-miR-549a-3p, hsa-miR-550a-3p, hsa-miR-552-3p, hsa-miR-5579-3p, hsa-miR-5581-3p, hsa-miR-5581-5p, hsa-miR-5582-3p, hsa-miR-5583-3p, hsa-miR-5584-5p, hsa-miR-5586-5p, hsa-miR-5587-3p, hsa-miR-5588-3p, hsa-miR-5589-3p, hsa-miR-5589-5p, hsa-miR-559, hsa-miR-5590-3p, hsa-miR-5590-5p, hsa-miR-5591-5p, hsa-miR-564, hsa-miR-567, hsa-miR-568, hsa-miR-5683, hsa-miR-5685, hsa-miR-5690, hsa-miR-5692a,
hsa-miR-5692b, hsa-miR-5692c, hsa-miR-5693, hsa-miR-5695, hsa-miR-5698, hsa-miR-5699-3p, hsa-miR-5699-5p, hsa-miR-570-3p, hsa-miR-570-5p, hsa-miR-5706, hsa-miR-571, hsa-miR-573, hsa-miR-574-5p, hsa-miR-575, hsa-miR-576-3p, hsa-miR-578, hsa-miR-5787, hsa-miR-580-5p, hsa-miR-582-3p, hsa-miR-582-5p, hsa-miR-583, hsa-miR-584-5p, hsa-miR-585-3p, hsa-miR-586, hsa-miR-589-3p,
hsa-miR-590-3p, hsa-miR-593-5p, hsa-miR-599, hsa-miR-602, hsa-miR-603, hsa-miR-604, hsa-miR-605-5p, hsa-miR-607, hsa-miR-6071, hsa-miR-6073, hsa-miR-6074, hsa-miR-6077, hsa-miR-6085, hsa-miR-6086, hsa-miR-6088, hsa-miR-6089, hsa-miR-609, hsa-miR-6090, hsa-miR-612, hsa-miR-6124, hsa-miR-6125, hsa-miR-6128, hsa-miR-6132, hsa-miR-615-3p, hsa-miR-616-5p,
hsa-miR-617, hsa-miR-619-5p, hsa-miR-620, hsa-miR-623, hsa-miR-625-5p, hsa-miR-627-3p, hsa-miR-629-3p, hsa-miR-632, hsa-miR-633, hsa-miR-634, hsa-miR-636, hsa-miR-638, hsa-miR-642a-3p, hsa-miR-642a-5p, hsa-miR-642b-3p, hsa-miR-642b-5p, hsa-miR-644a, hsa-miR-647, hsa-miR-6499-3p, hsa-miR-650, hsa-miR-6501-3p, hsa-miR-6501-5p, hsa-miR-6502-3p, hsa-miR-6504-3p, hsa-miR-6504-5p,
hsa-miR-6506-5p, hsa-miR-6507-5p, hsa-miR-6509-3p, hsa-miR-651-3p, hsa-miR-651-5p, hsa-miR-6511a-5p, hsa-miR-6512-3p, hsa-miR-6513-5p, hsa-miR-6514-3p, hsa-miR-6514-5p, hsa-miR-6515-3p, hsa-miR-6515-5p, hsa-miR-6516-3p, hsa-miR-6516-5p, hsa-miR-652-5p, hsa-miR-653-3p, hsa-miR-653-5p, hsa-miR-655-5p, hsa-miR-656-3p, hsa-miR-657, hsa-miR-660-3p, hsa-miR-663a, hsa-miR-665, hsa-miR-668-3p, hsa-miR-670-3p,
hsa-miR-670-5p, hsa-miR-6715b-5p, hsa-miR-6720-5p, hsa-miR-6722-3p, hsa-miR-6726-5p, hsa-miR-6727-3p, hsa-miR-6728-3p, hsa-miR-6728-5p, hsa-miR-6731-5p, hsa-miR-6732-5p, hsa-miR-6733-3p, hsa-miR-6733-5p, hsa-miR-6734-3p, hsa-miR-6734-5p, hsa-miR-6736-3p, hsa-miR-6738-5p, hsa-miR-6739-5p, hsa-miR-6741-3p, hsa-miR-6744-3p, hsa-miR-6744-5p, hsa-miR-6745, hsa-miR-6746-5p, hsa-miR-6747-3p, hsa-miR-6747-5p, hsa-miR-6748-3p,
hsa-miR-6748-5p, hsa-miR-6749-3p, hsa-miR-6751-3p, hsa-miR-6751-5p, hsa-miR-6752-3p, hsa-miR-6752-5p, hsa-miR-6754-5p, hsa-miR-6755-5p, hsa-miR-6756-3p, hsa-miR-6756-5p, hsa-miR-6757-3p, hsa-miR-6758-3p, hsa-miR-6758-5p, hsa-miR-676-5p, hsa-miR-6762-3p, hsa-miR-6763-3p, hsa-miR-6763-5p, hsa-miR-6764-5p, hsa-miR-6766-5p, hsa-miR-6769a-3p, hsa-miR-6769b-3p, hsa-miR-6770-5p, hsa-miR-6771-3p, hsa-miR-6771-5p, hsa-miR-6772-5p,
hsa-miR-6773-3p, hsa-miR-6776-3p, hsa-miR-6776-5p, hsa-miR-6777-3p, hsa-miR-6777-5p, hsa-miR-6778-3p, hsa-miR-6778-5p, hsa-miR-6779-5p, hsa-miR-6780a-3p, hsa-miR-6780a-5p, hsa-miR-6780b-3p, hsa-miR-6780b-5p, hsa-miR-6781-5p, hsa-miR-6783-5p, hsa-miR-6785-5p, hsa-miR-6786-3p, hsa-miR-6787-5p, hsa-miR-6788-5p, hsa-miR-6789-3p, hsa-miR-6790-5p, hsa-miR-6791-3p, hsa-miR-6791-5p, hsa-miR-6792-3p, hsa-miR-6793-3p, hsa-miR-6794-3p,
hsa-miR-6794-5p, hsa-miR-6795-3p, hsa-miR-6796-3p, hsa-miR-6797-5p, hsa-miR-6798-5p, hsa-miR-6799-5p, hsa-miR-6800-3p, hsa-miR-6803-5p, hsa-miR-6804-5p, hsa-miR-6806-5p, hsa-miR-6807-5p, hsa-miR-6808-3p, hsa-miR-6808-5p, hsa-miR-6809-3p, hsa-miR-6810-5p, hsa-miR-6811-3p, hsa-miR-6813-5p, hsa-miR-6814-5p, hsa-miR-6815-3p, hsa-miR-6816-3p, hsa-miR-6816-5p, hsa-miR-6817-3p, hsa-miR-6818-5p, hsa-miR-6819-3p, hsa-miR-6821-5p,
hsa-miR-6825-5p, hsa-miR-6827-5p, hsa-miR-6828-3p, hsa-miR-6828-5p, hsa-miR-6829-3p, hsa-miR-6829-5p, hsa-miR-6831-5p, hsa-miR-6832-3p, hsa-miR-6832-5p, hsa-miR-6833-3p, hsa-miR-6833-5p, hsa-miR-6835-3p, hsa-miR-6835-5p, hsa-miR-6836-3p, hsa-miR-6836-5p, hsa-miR-6838-3p, hsa-miR-6838-5p, hsa-miR-6840-3p, hsa-miR-6842-3p, hsa-miR-6842-5p, hsa-miR-6845-3p, hsa-miR-6846-3p, hsa-miR-6846-5p, hsa-miR-6847-3p, hsa-miR-6848-5p,
hsa-miR-6849-3p, hsa-miR-6851-3p, hsa-miR-6853-5p, hsa-miR-6855-3p, hsa-miR-6856-5p, hsa-miR-6857-3p, hsa-miR-6857-5p, hsa-miR-6858-3p, hsa-miR-6858-5p, hsa-miR-6859-3p, hsa-miR-6860, hsa-miR-6862-5p, hsa-miR-6866-3p, hsa-miR-6867-3p, hsa-miR-6867-5p, hsa-miR-6868-3p, hsa-miR-6869-5p, hsa-miR-6870-3p, hsa-miR-6870-5p, hsa-miR-6873-3p, hsa-miR-6873-5p, hsa-miR-6875-3p, hsa-miR-6875-5p, hsa-miR-6877-3p, hsa-miR-6878-3p,
hsa-miR-6878-5p, hsa-miR-6879-3p, hsa-miR-6880-5p, hsa-miR-6881-3p, hsa-miR-6883-3p, hsa-miR-6883-5p, hsa-miR-6884-5p, hsa-miR-6885-3p, hsa-miR-6886-3p, hsa-miR-6887-3p, hsa-miR-6888-3p, hsa-miR-6888-5p, hsa-miR-6889-5p, hsa-miR-6890-3p, hsa-miR-6890-5p, hsa-miR-6892-3p, hsa-miR-6893-3p, hsa-miR-6893-5p, hsa-miR-6894-5p, hsa-miR-7-5p, hsa-miR-7106-3p, hsa-miR-7106-5p, hsa-miR-7107-5p, hsa-miR-7110-3p, hsa-miR-7110-5p,
hsa-miR-7111-3p, hsa-miR-7111-5p, hsa-miR-7113-3p, hsa-miR-7114-5p, hsa-miR-7151-3p, hsa-miR-7154-3p, hsa-miR-7156-3p, hsa-miR-7157-5p, hsa-miR-7158-3p, hsa-miR-7159-5p, hsa-miR-7160-3p, hsa-miR-7160-5p, hsa-miR-718, hsa-miR-744-3p, hsa-miR-744-5p, hsa-miR-7515, hsa-miR-758-3p, hsa-miR-758-5p, hsa-miR-761, hsa-miR-762, hsa-miR-765, hsa-miR-766-3p, hsa-miR-766-5p, hsa-miR-767-3p, hsa-miR-767-5p,
hsa-miR-769-3p, hsa-miR-769-5p, hsa-miR-7847-3p, hsa-miR-7850-5p, hsa-miR-7973, hsa-miR-7974, hsa-miR-7977, hsa-miR-8055, hsa-miR-8063, hsa-miR-8064, hsa-miR-8072, hsa-miR-8073, hsa-miR-8074, hsa-miR-8076, hsa-miR-8080, hsa-miR-8081, hsa-miR-8082, hsa-miR-8085, hsa-miR-8485, hsa-miR-873-5p, hsa-miR-874-3p, hsa-miR-874-5p, hsa-miR-875-3p, hsa-miR-877-3p, hsa-miR-877-5p,
hsa-miR-887-3p, hsa-miR-887-5p, hsa-miR-888-3p, hsa-miR-889-3p, hsa-miR-890, hsa-miR-891a-3p, hsa-miR-891a-5p, hsa-miR-892b, hsa-miR-892c-5p, hsa-miR-9-3p, hsa-miR-9-5p, hsa-miR-920, hsa-miR-922, hsa-miR-92a-3p, hsa-miR-92b-3p, hsa-miR-92b-5p, hsa-miR-93-3p, hsa-miR-93-5p, hsa-miR-935, hsa-miR-937-3p, hsa-miR-938, hsa-miR-939-5p, hsa-miR-940, hsa-miR-942-5p, hsa-miR-9500,
hsa-miR-96-5p, hsa-miR-98-5p, hsa-miR-99a-5p, hsa-miR-99b-5p

microRNA set: Glutamatergic synapse
